Synechococcus elongatus: curated Gene Ontology annotations
Source: UniProt-GOA
Evidence codes: ISS sequence or structural similarity

plasma membrane-derived thylakoid membrane (cellular component, GO:0031676)
- psbO (Photosystem II extrinsic protein O): located in, ISS
